Organism: Homo sapiens
Source: miEAA, miRPathDB GO Cellular component mature

microRNAs (3):
hsa-miR-4746-3p, hsa-miR-100-5p, hsa-miR-941

microRNA set: cation-transporting ATPase complex
